Organism: Mus musculus
Source: Gene Ontology annotations
Aspect: biological process
Evidence codes: IBA biological aspect of ancestor; IEA electronic annotation; IGI genetic interaction; IMP mutant phenotype; ISO sequence orthology; ISS sequence or structural similarity

Genes annotated directly (26):
- Tulp1 (TUB like protein 1): involved in, ISO
- Prph2 (peripherin 2): acts upstream of or within, IMP (occurs in retinal rod cell) PMID:26420485; IMP (occurs in retinal cone cell) PMID:26420485; IGI with Rom1 PMID:28053051; IMP PMID:28053051
- Cngb1 (cyclic nucleotide gated channel beta 1): involved in, IEA; ISO
- Gnat1 (G protein subunit alpha transducin 1): acts upstream of or within, IMP PMID:18171936 | involved in, IBA; IEA; ISO
- Gnat3 (G protein subunit alpha transducin 3): involved in, IBA
- Gucy2f (guanylate cyclase 2f): involved in, IMP PMID:17255100
- Gnat2 (G protein subunit alpha transducin 2): acts upstream of or within, IMP PMID:17065522 | involved in, IEA; ISO
- Sema5a (sema domain, seven thrombospondin repeats (type 1 and type 1-like), transmembrane domain (TM) and short cytoplasmic domain, (semaphorin) 5A): acts upstream of or within, IGI with Sema5b (occurs in retina) PMID:21835343 | involved in, IEA
- Pcare (photoreceptor cilium actin regulator): acts upstream of or within, ISO PMID:20398886
- Sema5b (sema domain, seven thrombospondin repeats (type 1 and type 1-like), transmembrane domain (TM) and short cytoplasmic domain, (semaphorin) 5B): acts upstream of or within, IGI with Sema5a (occurs in retina) PMID:21835343 | involved in, IEA
- Ccdc66 (coiled-coil domain containing 66): involved in, IMP PMID:21680557
- Atp8a2 (ATPase, aminophospholipid transporter-like, class I, type 8A, member 2): involved in, IMP PMID:24413176
- Rom1 (rod outer segment membrane protein 1): acts upstream of or within, IGI with Prph2 PMID:28053051
- Reep6 (receptor accessory protein 6): involved in, ISS; ISO
- Cacna1f (calcium channel, voltage-dependent, alpha 1F subunit): involved in, ISO
- Cacna2d4 (calcium channel, voltage-dependent, alpha 2/delta subunit 4): involved in, ISO
- Grm6 (glutamate receptor, metabotropic 6): involved in, ISS; IEA; ISO
- Cacnb4 (calcium channel, voltage-dependent, beta 4 subunit): acts upstream of or within, IMP PMID:16636205
- Rbp4 (retinol binding protein 4, plasma): acts upstream of or within, IMP PMID:12484775
- Rpe65 (retinal pigment epithelium 65): involved in, IEA; ISO
- Cep250 (centrosomal protein 250): involved in, IMP PMID:30998843
- Best1 (bestrophin 1): acts upstream of or within, IMP PMID:16636205
- Rgs9bp (regulator of G-protein signalling 9 binding protein): acts upstream of or within, IMP PMID:14625292 | involved in, IBA
- Gja10 (gap junction protein, alpha 10): acts upstream of or within, IMP (occurs in retina layer) PMID:16820008
- Crb1 (crumbs family member 1, photoreceptor morphogenesis associated): acts upstream of or within, IMP PMID:22447858
- Prcd (photoreceptor disc component): involved in, IEA

GO term: detection of light stimulus involved in visual perception
The series of events involved in visual perception in which a light stimulus is received and converted into a molecular signal.
Identifier: GO:0050908
Synonyms: sensory detection of light during visual perception; sensory detection of light stimulus during visual perception; sensory transduction of light during visual perception; sensory transduction of light stimulus during visual perception; visual perception, detection of light stimulus; visual perception, sensory transduction during perception of light
Parent terms: is a detection of light stimulus involved in sensory perception; part of visual perception
